Set: SKGT2
Species: Homo sapiens
Database: Harmonizome dataset DepMap CRISPR Gene Dependency
Description: Stomach Adenocarcinoma cell line (Cancer Dependency Map)
Link: https://depmap.org/portal/cell_line/ACH-001653
Set type: cell line
Association: gene-cell line associations by sensitivity of cell line to gene knockdown
Measurement: relative cell proliferation

Genes (367):
PRR18, GPR15LG, AAGAB, ARFGEF2, BMERB1, SEC11C, IFT140, HPN, UQCC4, CACNA1H, INMT, CD1E, KDM6B, CLCN7, MEX3B, PDXDC1, DND1, TASOR, ZNF507, HOXA13, EPB41L2, MATCAP1, SLC5A7, CRABP1, PELI3,
MTR, AP1B1, SMYD5, DPT, PARVG, MGA, HOXB3, UBXN11, TCP11, EEF2K, MAB21L3, OR13C4, MAST3, TTC28, DNASE1L2, TCAP, FLVCR1, BLOC1S1, DACT3, SPINT2, ZSWIM3, LCOR, USP35, MYH3, RNF185,
C1QTNF8, PLEK, COPRS, RBBP7, OR10A2, MMACHC, KRTDAP, OAZ3, CDH17, OR1G1, EN1, FMO2, OLFM4, LPP, STX6, SLC5A5, AP1S1, CYP7A1, SHF, ZNF470, IBSP, BBS1, TP53I11, CD55, CALCOCO1,
SHROOM3, LCE6A, MIEN1, PTX4, GYS1, ACAD10, MANBAL, TLE5, MUC17, SLC16A11, GAGE12H, DNAJB11, XAGE5, MTRR, ACP7, XK, ORMDL3, EDIL3, MYL9, C22orf39, DRD4, SLC6A13, FBXO7, ZKSCAN1, IRF2BPL,
CAMKMT, FXR2, RGS9, TMEM212, OR7E24, KCNT2, KIAA2013, TMEM131, DHX34, TMCC3, GZMA, SLC35G1, NOS1AP, ESRP1, KLF3, MYL12A, IGF1, CRYBB2, TTC21A, REXO1, TBC1D16, ZNF862, PTP4A3, KCNN1, ATP7A,
RTN3, ACY3, NGFR, CLEC18A, MARCHF1, CHST4, WBP4, TCEA3, MYOZ3, PRSS54, TMEM67, RAD50, ZNF426, CDHR2, ORC2, PNPLA2, MPZL1, SYT17, IQSEC1, NCF1, GJB6, GOLGB1, SHE, COLGALT1, XAGE2,
SLC39A3, CNEP1R1, NPAP1, SNX19, MAP3K6, MLXIPL, HOOK1, AP1G1, SORT1, PLPPR4, CBX7, RNASET2, HTT, CRACDL, CH25H, GALR2, TRIM72, RAB32, MANEAL, PNMT, CNGA3, BLVRB, MRPL13, PIERCE1, ERN1,
WNT8A, SLC9A7, TMTC2, SLC6A4, NIPA2, ARHGAP19, ITPK1, DNAJC6, VPS39, INAFM1, CLCA1, TLCD3B, PEX10, MAVS, PRKD3, KRTAP19-1, OR1L1, BCL2L14, GPT2, RIN3, EEF1E1, OR6C3, CCL3, NOTCH2, CX3CR1,
PLXND1, ANKRD34B, ATP8B4, POU4F2, KPNA4, OR13F1, FSTL5, HDDC3, OR5V1, IST1, C21orf140, PPCS, LILRA5, AGBL4, ALPL, SMIM29, OR1Q1, STIP1, LAPTM4B, SLC26A3, FOXB2, TF, TPSAB1, C1QTNF4, GRIN2C,
CEP43, TMEM127, ACMSD, OR10H2, TMEM204, ICAM2, RGS3, MIGA2, HECW2, YIPF1, GOLGA7, FOXP2, NRSN2, PLA2G2D, TCIRG1, SLC5A3, WDFY3, FABP1, ZBTB34, PIP4P2, EIPR1, GOLT1B, RPH3AL, ZNF20, NEUROG1,
KIF7, SELENON, MAPKAP1, MSC, THSD4, CYP26B1, OR2B3, DNAJB12, PTP4A1, NBEA, SPICE1, RPL10L, GPR137, TEAD3, NFIL3, XPO7, CYP4F3, COX8A, DBF4B, OR7G1, MIER1, XPA, TRAPPC2L, ZNF436, RABIF,
MMRN2, DOK7, DCLK1, CAPNS2, NMNAT1, UGP2, C19orf73, NECAB2, NTMT2, CTNNA3, LRRC51, EDN2, FAM162B, NONO, ITPRIPL1, AP3S1, PTDSS1, ALG10B, BICDL2, PRDM12, FCRL6, SLC38A7, RNF212, MAPK14, ARTN,
RSRC2, PAG1, DNAJA2, CAB39, UNG, CHKA, ERCC6L, CIMAP3, WDR4, NXNL1, SERPINE1, PRAME, DDX19A, OR10C1, ZCWPW1, CCDC87, DPP8, PPP5C, EPCAM, SERPINB2, GJA3, PCDHB6, SLC7A10, B3GNT2, DQX1,
LRRC58, TMEM242, NWD1, RAB11A, TSNAX, ZDHHC5, EXOC8, CCR4, PTGER3, CYSRT1, BHLHA15, CAMSAP1, PPCDC, FBLN2, WDR88, PCDHA11, GAS2, OR2AE1, TMEM64, MTHFD1, IREB2, BOD1L2, ASF1A, SGIP1, BMP4,
PBXIP1, THOC6, RBP7, IFT20, UQCC3, ASCC3, CYFIP1, SLC38A11, MRPS15, MBL2, PRSS36, MRPS9, GTF2I, LTBP3, CNPY2, CKS2, TAF13
